X-linked properdin deficiency
Danio rerio, Alliance of Genome Resources disease annotations

A complement deficiency characterized by decreased plasma levels of complement factor properdin and increased susceptibility to Neisseria species infections that has material basis in homozygous or hemizygous mutation in PFC on chromosome Xp11.23.

Identifier: DOID:0111768
Synonyms: CFPD; CFP-RELATED CONDITION; complement factor properdin deficiency; PFD; properdin deficiency, type 1; Properdin Deficiency, Type I
Parent terms: is a X-linked recessive disease; is a complement deficiency
Evidence codes: IEA electronic annotation

Associated genes (2):
- cfp (complement factor properdin): implicated via orthology, IEA based on CFP (Hsa)
- si:ch73-237c6.1 (si:ch73-237c6.1): implicated via orthology, IEA based on CFP (Hsa)
